Transcription factor: Supt5h (suppressor of Ty 5, DSIF elongation factor subunit) (part 2 of 2)
Species: Mus musculus
Database: TFLink, small- and large-scale evidence

Targets, continued:
Mrps33, Mrps35, Mrps5, Mrps6, Mrps9, Mrrf, Mrs2, Mrtfb, Mrto4, Msantd2, Msantd3, Msh2, Msh3, Msh4, Msh6, Msl2, Msl3, Msmo1, Msrb1, Msto1, Mt-Cyb, Mtarc2, Mtbp, Mtch2, Mtcp1,
Mterf2, Mterf3, Mterf4, Mtf1, Mtf2, Mtfmt, Mtfr1, Mtfr2, Mtg1, Mtg2, Mthfd1, Mthfr, Mthfsd, Mtif2, Mtif3, Mtln, Mtmr10, Mtmr2, Mtmr4, Mtmr9, Mtnap1, Mtnd1, Mtnd5, Mtnd6, Mto1,
Mtor, Mtpn, Mtr, Mtres1, Mtrex, Mtrf1l, Mtrr, Mttp, Mtx1, Mtx3, Mul1, Mus81, Mutyh, Mvd, Mvk, Mxd1, Mxd4, Mxi1, Mybbp1a, Mybl2, Mycbp, Mycn, Myd88, Mydgf, Myg1,
Myh10, Myh9, Myl12a, Myl12b, Myl4, Myl6, Mylip, Mylk, Mymx, Mynn, Myo10, Myo19, Myo1d, Myo1e, Myo5a, Myo5c, Myo6, Myo9a, Myo9b, Mypop, Mysm1, Mzt1, Mzt2, N4bp2l1, N4bp2l2,
Naa10, Naa11, Naa12, Naa15, Naa16, Naa20, Naa25, Naa30, Naa50, Naaa, Nab2, Nabp1, Nabp2, Nadk, Nadk2, Nadsyn1, Nae1, Naf1, Nagk, Nampt, Nanog, Nanp, Nans, Nap1l4, Napa,
Napb, Napepld, Napg, Narf, Nars1, Nars2, Nasp, Nat10, Naxd, Naxe, Nbas, Nbeal1, Nbr1, Ncapd2, Ncapg, Ncapg2, Ncaph, Ncaph2, Ncbp1, Ncbp2, Ncbp2as2, Ncbp3, Ncdn, Nceh1, Nck1,
Ncln, Ncoa2, Ncoa4, Ncoa5, Ncstn, Ndc1, Ndc80, Ndel1, Ndfip1, Ndor1, Ndrg1, Ndrg3, Ndufa1, Ndufa10, Ndufa11, Ndufa12, Ndufa2, Ndufa3, Ndufa5, Ndufa6, Ndufa7, Ndufa8, Ndufa9, Ndufab1, Ndufaf1,
Ndufaf2, Ndufaf3, Ndufaf4, Ndufaf5, Ndufaf7, Ndufaf8, Ndufb10, Ndufb2, Ndufb3, Ndufb6, Ndufb8, Ndufb9, Ndufc1, Ndufc2, Ndufs1, Ndufs2, Ndufs3, Ndufs4, Ndufs5, Ndufs6, Ndufs7, Ndufs8, Ndufv1, Ndufv2, Ndufv3,
Necap1, Necap2, Nectin1, Nectin3, Nedd1, Nedd8, Nedd9, Nefh, Neil2, Nek1, Nek11, Nek2, Nek4, Nek9, Nelfa, Nelfb, Nelfcd, Nemf, Nemp1, Nemp2, Nes, Net1, Neu3, Neurl4, Nf1,
Nf2, Nfat5, Nfatc2, Nfatc2ip, Nfatc3, Nfe2l1, Nfe2l2, Nfkbia, Nfkbid, Nfkbiz, Nfrkb, Nfs1, Nfu1, Nfya, Nfyb, Nfyc, Ngdn, Ngly1, Ngrn, Nhej1, Nherf1, Nhlrc3, Nhp2, Niban3, Nid2,
Nif3l1, Nifk, Nim1k, Ninj1, Ninl, Nip7, Nipa2, Nipsnap2, Nipsnap3b, Nisch, Nit1, Nit2, Nkd2, Nkiras1, Nkiras2, Nkrf, Nktr, Nkx3-1, Nle1, Nlgn2, Nlk, Nln, Nmbr, Nmd3, Nme1,
Nme2, Nme6, Nme7, Nmnat1, Nmral1, Nmrk1, Nmt1, Nmt2, Noa1, Noazfp, Nob1, Noc2l, Noc3l, Noc4l, Noct, Nol10, Nol11, Nol12, Nol8, Nol9, Nom1, Nono, Nop10, Nop14, Nop16,
Nop2, Nop56, Nop58, Nop9, Nopchap1, Nosip, Notch1, Noxo1, Npat, Npc2, Nphp3, Npl, Npm1, Nppc, Nprl2, Nprl3, Nptn, Nptx2, Nqo1, Nr0b1, Nr1d2, Nr1h2, Nr1h3, Nr2c2ap, Nr3c2,
Nr4a1, Nrarp, Nras, Nrbf2, Nrbp1, Nrdc, Nrf1, Nrip3, Nrtn, Nsa2, Nsd3, Nsdhl, Nsf, Nsfl1c, Nsl1, Nsmaf, Nsmce1, Nsmce2, Nsmce3, Nsmce4a, Nsrp1, Nsun2, Nsun3, Nsun4, Nsun5,
Nsun6, Nt5c, Nt5c3b, Nt5dc1, Nt5dc3, Ntan1, Nthl1, Ntmt1, Nuak2, Nub1, Nubp1, Nubp2, Nucb1, Nucks1, Nucleolin, Nudc, Nudcd2, Nudt1, Nudt16, Nudt16l1, Nudt19, Nudt2, Nudt21, Nudt4, Nudt5,
Nudt6, Nudt7, Nudt8, Nudt9, Nuf2, Nufip1, Nufip2, Numb, Nup107, Nup133, Nup153, Nup155, Nup188, Nup205, Nup210, Nup210l, Nup214, Nup35, Nup37, Nup42, Nup43, Nup50, Nup54, Nup58, Nup85,
Nup88, Nup93, Nupr1, Nupr2, Nusap1, Nutf2, Nxf1, Nxt1, Oard1, Oas1b, Oas1c, Oat, Oaz1, Oaz2, Obsl1, Ocel1, Ociad1, Ocln, Odad1, Odad3, Odad4, Odc1, Odf2, Odr4, Ofd1,
Oga, Ogdh, Ogdhl, Ogfod1, Ogg1, Ogt, Oip5, Oma1, Opa1, Opa3, Orai1, Orai3, Orc1, Orc2, Orc3, Orc4, Orc5, Orc6, Ormdl1, Ormdl2, Ormdl3, Osbp, Osbpl11, Osbpl1a, Osbpl8,
Osbpl9, Oser1, Osgep, Osgepl1, Osgin2, Ost4, Ostc, Ostf1, Ostm1, Otub1, Otud1, Otud4, Otud5, Otud6a, Otud6b, Otud7b, Otulin, Ovca2, Oxa1l, Oxnad1, Oxr1, Oxsm, Oxsr1, P2rx3, P2rx4,
P3h1, P4ha1, P4hb, P4htm, Pa2g4, Pabir1, Pabpc1, Pabpc4, Pabpn1, Pacc1, Pacrgl, Pacs2, Pacsin2, Padi3, Paf1, Pafah1b1, Pafah1b2, Pag1, Pagr1a, Paics, Paip2, Paip2b, Pak1ip1, Pak2, Pak4,
Pakap, Palb2, Palld, Pals1, Pan2, Pan3, Pank1, Pank2, Pank3, Pank4, Papola, Papolb, Papolg, Papss1, Paqr6, Pard3, Pard6a, Parg, Park7, Parl, Parn, Parp11, Parp16, Parp2, Parp3,
Parp4, Parp6, Parpbp, Pars2, Pask, Pate2, Patl1, Patz1, Pawr, Paxbp1, Paxip1, Pbld1, Pbld2, Pbrm1, Pcbp1, Pcbp2, Pcbp3, Pcca, Pccb, Pcdh17, Pcdh8, Pcf11, Pcgf1, Pcgf6, Pcif1,
Pck2, Pcm1, Pcmt1, Pcmtd1, Pcmtd2, Pcna, Pcnp, Pcnt, Pcnx4, Pctp, Pcyox1, Pcyox1l, Pcyt1a, Pcyt2, Pdap1, Pdcd10, Pdcd11, Pdcd2, Pdcd2l, Pdcd4, Pdcd5, Pdcd6, Pdcd6ip, Pdcd7, Pdcl,
Pdcl3, Pde4d, Pde4dip, Pdgfra, Pdha1, Pdhb, Pdhx, Pdia3, Pdia5, Pdia6, Pdik1l, Pdk3, Pdlim5, Pdlim7, Pdp1, Pdp2, Pdpk1, Pdpn, Pdrg1, Pdss1, Pdss2, Pdxdc1, Pdzd11, Pdzd8, Peak1,
Pebp1, Pecr, Peds1, Pef1, Peg3, Peli1, Pelo, Pelp1, Pemt, Pepd, Pes1, Pet100, Pet117, Pex1, Pex10, Pex11b, Pex11g, Pex12, Pex13, Pex14, Pex19, Pex3, Pex6, Pfas, Pfdn1,
Pfdn2, Pfdn5, Pfdn6, Pfkfb1, Pfkfb2, Pfkfb3, Pfkfb4, Pfkl, Pfn4, Pgam1, Pgam5, Pgap2, Pgap3, Pgbd1, Pgbd5, Pgd, Pgghg, Pggt1b, Pgls, Pgm2, Pgm2l1, Pgm3, Pgp, Pgrmc1, Pgrmc2,
Pgs1, Phactr4, Phb1, Phc3, Pheta1, Phf1, Phf14, Phf20, Phf20l1, Phf3, Phf5a, Phf7, Phf8, Phip, Phkb, Phkg2, Phlda3, Phospho1, Phospho2, Phpt1, Phrf1, Phtf1, Phtf2, Phykpl, Pi4k2a,
Pi4ka, Pias1, Pias2, Pias4, Picalm, Pick1, Piezo1, Piga, Pigb, Pigf, Pigg, Pigh, Pigk, Pigl, Pigm, Pign, Pigo, Pigq, Pigs, Pigt, Pigv, Pigw, Pigx, Pigyl, Pih1d1,
Pik3c2a, Pik3ca, Pik3cb, Pik3ip1, Pik3r1, Pik3r2, Pik3r3, Pik3r4, Pikfyve, Pim2, Pin1, Pin4, Pinlyp, Pinx1, Pip4k2b, Pip4k2c, Pip5k1a, Pip5k1c, Pisd, Pithd1, Pitpnb, Pitpnc1, Pitrm1, Pja2, Pkd2l2,
Pkmyt1, Pkn2, Pkn3, Pkp2, Pla2g5, Pla2g6, Plaa, Plag1, Plagl1, Plaur, Plbd2, Plcd1, Plcxd2, Pld3, Pld6, Plec, Plekha4, Plekhg2, Plekhm1, Plekhm3, Plekho2, Plin3, Plk1, Plk2, Plk3,
Plk5, Pllp, Plod1, Plod2, Plod3, Plpbp, Plpp1, Plpp5, Plrg1, Plscr1, Plscr3, Plxnb1, Pm20d1, Pmaip1, Pmm1, Pmpca, Pmpcb, Pms1, Pms2, Pmvk, Pnisr, Pnkd, Pnldc1, Pnn, Pno1,
Pnp, Pnpla2, Pnpla3, Pnpla7, Pnpla8, Pnpt1, Pnrc1, Poc1a, Podxl2, Pofut2, Pofut4, Poglut1, Poglut2, Pola1, Pola2, Polb, Pold1, Pold2, Pold3, Poldip2, Poldip3, Pole, Pole2, Pole3, Pole4,
Polg, Polg2, Polh, Poli, Polk, Poln, Polq, Polr1a, Polr1b, Polr1c, Polr1e, Polr1f, Polr1h, Polr1has, Polr2a, Polr2b, Polr2d, Polr2g, Polr2h, Polr2i, Polr2j, Polr2k, Polr2l, Polr2m, Polr3a,
Polr3b, Polr3c, Polr3f, Polr3g, Polr3h, Polr3k, Polrmt, Pom121, Pomgnt1, Pomk, Pomp, Pomt1, Pop4, Pop5, Pop7, Por, Porcn, Pot1a, Pou2f1, Pou4f1, Ppa1, Ppan, Ppard, Ppat, Ppcdc,
Ppcs, Ppdpf, Ppfibp1, Pphln1, Ppia, Ppib, Ppic, Ppid, Ppie, Ppif, Ppig, Ppih, Ppil1, Ppil2, Ppil3, Ppil4, Ppip5k2, Ppm1a, Ppm1b, Ppm1d, Ppm1f, Ppm1g, Ppp1cb, Ppp1cc, Ppp1r10,
Ppp1r11, Ppp1r12a, Ppp1r12b, Ppp1r15a, Ppp1r15b, Ppp1r2, Ppp1r21, Ppp1r35, Ppp1r3c, Ppp1r3e, Ppp1r7, Ppp1r8, Ppp1r9a, Ppp2ca, Ppp2cb, Ppp2r1a, Ppp2r1b, Ppp2r2a, Ppp2r2d, Ppp2r3c, Ppp2r3d, Ppp2r5a, Ppp2r5d, Ppp2r5e, Ppp3cc,
Ppp4c, Ppp4r3a, Ppp4r3b, Ppp6r1, Ppp6r3, Pprc1, Ppt1, Ppwd1, Pqbp1, Pradc1, Pramel12, Prc1, Prcc, Prdm10, Prdm11, Prdm2, Prdm9, Prdx1, Prdx2, Prdx3, Prdx4, Prdx5, Prdx6, Preb, Prelid1,
Prepl, Prim2, Primpol, Prkab1, Prkab2, Prkaca, Prkag1, Prkar1a, Prkcd, Prkcsh, Prkdc, Prkrip1, Prkx, Prmt3, Prmt5, Prmt7, Prmt9, Prn, Prnp, Prodh, Prorp, Prorsd1, Pros1, Proser1, Proser3,
Prpf19, Prpf3, Prpf31, Prpf38a, Prpf38b, Prpf39, Prpf4, Prpf40a, Prpf4b, Prpf6, Prpf8, Prps1, Prps2, Prpsap1, Prpsap2, Prr11, Prr13, Prr14l, Prrc1, Prrc2a, Prrc2c, Prrg1, Prrg2, Prrt2, Prss35,
Prss41, Prss42, Prxl2a, Prxl2b, Prxl2c, Psap, Psat1, Psen1, Psip1, Pskh1, Psma1, Psma2, Psma3, Psma4, Psma5, Psma6, Psma7, Psmb1, Psmb2, Psmb3, Psmb4, Psmb5, Psmb6, Psmb7, Psmc1,
Psmc2, Psmc3, Psmc4, Psmc5, Psmc6, Psmd1, Psmd11, Psmd12, Psmd13, Psmd14, Psmd2, Psmd3, Psmd4, Psmd5, Psmd6, Psmd7, Psmd8, Psmd9, Psme2, Psme3, Psme3ip1, Psme4, Psmf1, Psmg1, Psmg2,
Psmg3, Psmg4, Pspc1, Psph, Psrc1, Pstk, Ptbp1, Ptbp3, Ptcd1, Ptcd2, Ptcd3, Ptdss2, Pten, Ptger4, Ptges3, Ptges3l, Ptgr2, Ptk2, Ptma, Ptov1, Ptp4a1, Ptp4a2, Ptpa, Ptpn11, Ptpn12,
Ptpn2, Ptpn4, Ptpra, Ptprg, Ptprk, Ptrh1, Ptrh2, Pts, Pttg1, Pttg1ip, Puf60, Pum1, Pum2, Pum3, Pura, Purb, Pus1, Pus10, Pus3, Pus7l, Pvr, Pwp1, Pwwp2a, Pxmp2, Pxmp4,
Pxt1, Pycr1, Pycr3, Pygb, Pygo2, Pym1, Qars1, Qdpr, Qki, Qpctl, Qrich1, Qrsl1, Qser1, Qsox1, Qtgal, Qtrt1, R3hcc1, R3hcc1l, Rab10, Rab11fip1, Rab11fip3, Rab13, Rab14, Rab18, Rab1a,
Rab1b, Rab21, Rab22a, Rab23, Rab24, Rab26, Rab2a, Rab2b, Rab30, Rab33b, Rab34, Rab3gap1, Rab3gap2, Rab4b, Rab5a, Rab5b, Rab5c, Rab5if, Rab6a, Rab7, Rab8a, Rab8b, Rab9, Rabepk, Rabgap1,
Rabgef1, Rabggta, Rabggtb, Rabif, Rabl2, Rabl3, Rabl6, Rac1, Rac3, Rack1, Rad1, Rad17, Rad18, Rad21, Rad23a, Rad23b, Rad50, Rad51ap1, Rad51ap2, Rad51c, Rad52, Rad54b, Rad54l, Rad54l2, Rad9a,
Rad9b, Rae1, Raf1, Rala, Ralbp1, Ralgapa1, Raly, Ramac, Ramacl, Ranbp1, Ranbp17, Ranbp2, Ranbp3, Ranbp6, Ranbp9, Rangap1, Rap1gds1, Rap2a, Rapgef2, Rapgef6, Rars1, Rars2, Rasa3, Rasal1, Rasd1,
Rasl10a, Rasl11a, Rasl11b, Rasl2-9, Rassf1, Rassf10, Rassf7, Raver1, Rb1cc1, Rbak, Rbbp4, Rbbp5, Rbbp6, Rbbp7, Rbbp9, Rbck1, Rbfox2, Rbis, Rbks, Rbl1, Rbm12, Rbm12b2, Rbm14, Rbm15, Rbm18,
Rbm19, Rbm22, Rbm25, Rbm26, Rbm27, Rbm3, Rbm33, Rbm34, Rbm38, Rbm39, Rbm4, Rbm42, Rbm48, Rbm4b, Rbm5, Rbm6, Rbm8a, Rbmx, Rbmxl1, Rbmxl2, Rbpj, Rbpms, Rbsn, Rbx1, Rc3h1,
Rc3h2, Rcan1, Rcbtb1, Rcbtb2, Rcc1, Rcc1l, Rcc2, Rccd1, Rce1, Rchy1, Rcl1, Rcn2, Rcn3, Rcor1, Rcor2, Rdh13, Rdh14, Rdh5, Rdm1, Recql, Recql5, Relch, Rell1, Relt, Renbp,
Repin1, Rer1, Rere, Resf1, Rest, Retreg3, Retsat, Rexo1, Rexo2, Rexo4, Rexo5, Rfc1, Rfc3, Rfc4, Rfc5, Rfesd, Rfk, Rft1, Rfwd3, Rfx3, Rfx7, Rfxap, Rgcc, Rgl1, Rgl2,
Rgmb, Rgp1, Rgs16, Rgs9bp, Rhbdd1, Rhbdd2, Rhbdd3, Rhbdf2, Rheb, Rhebl1, Rhoa, Rhob, Rhof, Rhot1, Rhot2, Ribc1, Ribc2, Ric1, Ric8a, Rictor, Rif1, Rilp, Rimklb, Ring1, Rint1,
Riox2, Ripk4, Rit1, Rita1, Rlf, Rlim, Rmc1, Rmdn3, Rmi1, Rmnd1, Rmnd5b, Rnaseh1, Rnaseh2a, Rnaseh2c, Rnasek, Rnd1, Rnd3, Rnf10, Rnf103, Rnf11, Rnf111, Rnf113a1, Rnf114, Rnf115, Rnf123,
Rnf13, Rnf135, Rnf14, Rnf141, Rnf146, Rnf149, Rnf151, Rnf166, Rnf168, Rnf169, Rnf17, Rnf181, Rnf185, Rnf19a, Rnf19b, Rnf2, Rnf20, Rnf216, Rnf220, Rnf225, Rnf25, Rnf26, Rnf31, Rnf32, Rnf34,
Rnf38, Rnf4, Rnf40, Rnf44, Rnf5, Rnf6, Rnf7, Rnf8, Rnft1, Rnft2, Rngtt, Rnpc3, Rnpep, Rnpepl1, Rnps1, Ro60, Robo1, Rock1, Rock2, Rogdi, Romo1, Rp2, Rpa1, Rpa3, Rpain,
Rpap1, Rpap2, Rpap3, Rpe, Rpf1, Rpf2, Rpl10, Rpl10a, Rpl10l, Rpl11, Rpl12, Rpl13, Rpl13a, Rpl14, Rpl15, Rpl17, Rpl18, Rpl18a, Rpl19, Rpl21, Rpl22, Rpl22l1, Rpl23, Rpl23a, Rpl24,
Rpl26, Rpl27, Rpl27a, Rpl28, Rpl29, Rpl3, Rpl30, Rpl31, Rpl32, Rpl34, Rpl35, Rpl35a, Rpl36, Rpl36a, Rpl37, Rpl37a, Rpl38, Rpl39, Rpl39l, Rpl4, Rpl41, Rpl5, Rpl6, Rpl7, Rpl7a,
Rpl7l1, Rpl8, Rpl9, Rplp0, Rplp1, Rplp2, Rpn2, Rpp14, Rpp21, Rpp25l, Rpp30, Rprd1b, Rprd2, Rps10, Rps11, Rps12, Rps13, Rps14, Rps15, Rps15a, Rps16, Rps17, Rps18, Rps19, Rps19bp1,
Rps2, Rps20, Rps21, Rps23, Rps23rg1, Rps24, Rps26, Rps27, Rps27a, Rps27l, Rps29, Rps3, Rps4x, Rps5, Rps6, Rps6ka1, Rps6ka5, Rps6kb1, Rps6kc1, Rps8, Rps9, Rpsa, Rptor, Rpusd1, Rpusd2,
Rpusd3, Rpusd4, Rraga, Rragc, Rras2, Rrbp1, Rrm2, Rrm2b, Rrn3, Rrp1, Rrp12, Rrp15, Rrp1b, Rrp36, Rrp7a, Rrp9, Rrs1, Rsad1, Rsbn1, Rsbn1l, Rsf1, Rsl1, Rsl1d1, Rsl24d1, Rspry1,
Rsrc1, Rsrc2, Rsrp1, Rtca, Rtcb, Rtel1, Rtf1, Rtf2, Rtkn2, Rtn3, Rtn4, Rtn4ip1, Rubcn, Rundc1, Rusc2, Rwdd2a, Rwdd4a, Rxrb, Rxylt1, S100a11, S100pbp, Saal1, Sack1d, Sack1e, Sack1g,
Sacm1l, Sacs, Sae1, Safb, Safb2, Samd8, Samhd1, Samm50, Samtor, Sanbr, Sap30bp, Sap30l, Sapcd2, Sar1a, Sar1b, Saraf, Sarnp, Sars2, Sart1, Sart3, Sash1, Sass6, Sat1, Sav1, Saxo2,
Saxo6, Sbds, Sbf1, Sbno2, Sc5d, Scaf4, Scaf8, Scai, Scamp2, Scamp3, Scamp4, Scand1, Scfd1, Scg3, Scg5, Schip1, Scly, Sco1, Scp2, Scpep1, Scrib, Scrn3, Sdad1, Sdc4, Sdcbp,
Sde2, Sdf2, Sdf2l1, Sdf4, Sdha, Sdhaf2, Sdhaf4, Sdhb, Sdhc, Sdhd, Sdr39u1, Sec11a, Sec11c, Sec13, Sec14l1, Sec14l2, Sec16a, Sec22a, Sec22b, Sec23a, Sec23b, Sec24a, Sec24d, Sec31a, Sec61a1,
Sec61a2, Sec61b, Sec61g, Sec62, Secisbp2, Seh1l, Sel1l, Selenof, Selenoh, Selenoi, Selenok, Selenom, Selenoo, Selenop, Selenos, Selenot, Selenow, Sem1, Sema7a, Senp1, Senp3, Senp5, Senp8, Sephs2, Sepsecs,
Septin10, Septin11, Septin2, Septin7, Serac1, Serf2, Sergef, Serhl, Serinc1, Serinc3, Serinc4, Serinc5, Serpine1, Serpine2, Serpini1, Sertad1, Sertad2, Sesn2, Sesn3, Set, Setd1a, Setd3, Setd5, Setdb2, Setx,
Sf1, Sf3a3, Sf3b1, Sf3b3, Sf3b4, Sf3b6, Sfi1, Sfpq, Sfr1, Sfswap, Sft2d1, Sft2d2, Sfxn4, Sfxn5, Sgce, Sgf29, Sgk1, Sgk3, Sgms1, Sgo1, Sgo2, Sgpl1, Sgsh, Sgsm3, Sgtb,
Sh2b1, Sh2b3, Sh2d3c, Sh3bgrl2, Sh3bgrl3, Sh3bp4, Sh3bp5l, Sh3yl1, Shc1, Shcbp1, Shf, Shisa2, Shld1, Shld2, Shmt2, Shoc2, Shprh, Shq1, Shroom3, Siah1a, Siah1b, Siah2, Sidt2, Sigmar1, Sike1,
Simc1, Sin3a, Sin3b, Sipa1l1, Sipa1l3, Sir2l1, Siral2, Sirt1, Sirt3, Sirt6, Sirt7, Six5, Ska1, Ska3, Skap2, Ski, Skic3, Skic8, Skp1, Slain2, Slbp, Slc10a3, Slc10a7, Slc11a2, Slc12a2,
Slc12a4, Slc12a6, Slc12a8, Slc12a9, Slc15a4, Slc16a1, Slc16a10, Slc16a13, Slc16a3, Slc16a6, Slc17a5, Slc17a9, Slc18a1, Slc19a2, Slc1a4, Slc1a5, Slc20a1, Slc22a17, Slc22a5, Slc25a10, Slc25a12, Slc25a15, Slc25a16, Slc25a17, Slc25a19,
Slc25a26, Slc25a28, Slc25a3, Slc25a30, Slc25a32, Slc25a33, Slc25a36, Slc25a38, Slc25a39, Slc25a4, Slc25a40, Slc25a44, Slc25a46, Slc25a5, Slc25a53, Slc26a11, Slc26a2, Slc27a3, Slc27a4, Slc29a1, Slc29a3, Slc2a1, Slc2a3, Slc2a8, Slc30a5,
Slc30a6, Slc30a9, Slc31a1, Slc31a2, Slc33a1, Slc33a2, Slc35a1, Slc35a3, Slc35a5, Slc35b1, Slc35b3, Slc35c1, Slc35e1, Slc35e2, Slc35e3, Slc35f5, Slc35f6, Slc35h1, Slc37a3, Slc38a10, Slc38a2, Slc38a3, Slc38a6, Slc38a7, Slc39a1,
Slc39a13, Slc39a4, Slc39a6, Slc39a7, Slc39a9, Slc3a2, Slc41a1, Slc43a2, Slc44a1, Slc4a11, Slc4a1ap, Slc4a7, Slc52a2, Slc5a3, Slc5a6, Slc60a2b, Slc61a1, Slc66a1, Slc66a3, Slc68a1, Slc68a2, Slc6a16, Slc6a8, Slc71a2, Slc72a1,
Slc75a1, Slc7a1, Slc7a5, Slc7a6, Slc7a6os, Slc9a1, Slc9b1, Slc9d1, Slco4a1, Slf1, Slf2, Slirp, Slmap, Slx1b, Slx4, Slx4ip, Slx9, Smad1, Smad2, Smad3, Smad4, Smad7, Smap2, Smarca4, Smarca5,
Smarcb1, Smarcc1, Smarcc2, Smarcd2, Smarce1, Smc1a, Smc1b, Smc2, Smc3, Smc4, Smc6, Smcr8, Smg1, Smg5, Smg6, Smg7, Smg8, Smg9, Smim10l1, Smim14, Smim19, Smim20, Smim26, Smim30, Smim7,
Smim8, Smn1, Smndc1, Smoc1, Smpd4, Smtn, Smtnl2, Smu1, Smurf1, Smurf2, Smyd3, Smyd4, Smyd5, Snai1, Snai3, Snap23, Snap29, Snap47, Snapc1, Snapc2, Snapc3, Snapc4, Snapc5, Snapin, Snd1,
Sned1, Snf8, Snhg16, Snip1, Snrk, Snrnp200, Snrnp25, Snrnp27, Snrnp35, Snrnp40, Snrnp48, Snrnp70, Snrpa, Snrpa1, Snrpb, Snrpb2, Snrpc, Snrpd1, Snrpd2, Snrpd3, Snrpe, Snrpf, Snrpg, Snrpn, Sntb2,
Snu13, Snupn, Snurf, Snw1, Snx11, Snx13, Snx14, Snx16, Snx17, Snx18, Snx19, Snx2, Snx4, Snx5, Snx6, Snx8, Soat1, Socs1, Socs2, Socs3, Socs4, Socs7, Sod1, Son, Sos1,
Sowahc, Sox17, Sox21, Sox4, Sox7, Sox8, Sp2, Spaca6, Spag1, Spag5, Spag7, Sparc, Spart, Spata17, Spata2, Spc24, Spc25, Spcs1, Spcs2, Spcs3, Spdl1, Spdye4b, Specc1l, Spg11, Spg7,
Sphk2, Spindoc, Spink10, Spint1, Spint2, Spmip11, Spmip7, Spns1, Spopl, Spout1, Spp1, Sppl2a, Sppl2b, Sppl3, Spr, Spred1, Spring1, Sprtn, Spry1, Spry4, Spryd4, Spsb1, Spsb3, Sptan1, Sptbn1,
Sptbn4, Sptlc1, Sptlc2, Sptssa, Sqstm1, Sra1, Srbd1, Srcap, Srd5a1, Srd5a3, Srebf1, Srebf2, Srfbp1, Srgap2, Srgn, Sri, Srl, Srp14, Srp19, Srp68, Srp72, Srp9, Srpk1, Srpra, Srprb,
Srr, Srrm1, Srrm2, Srrt, Srsf1, Srsf10, Srsf11, Srsf2, Srsf3, Srsf4, Srsf5, Srsf6, Srsf7, Srsf9, Ss18, Ss18l1, Ssb, Ssbp1, Ssc4d, Ssh3, Ssmem1, Ssna1, Ssr1, Ssr2, Ssr3,
Ssr4, Ssrp1, Ssu72, St13, St3gal3, St7l, Stag1, Stag3, Stam, Stam2, Stard3nl, Stard4, Stard5, Stard6, Stard7, Stard9, Stat3, Stau1, Stc2, Stil, Stim2, Stip1, Stk10, Stk11, Stk11ip,
Stk16, Stk17b, Stk25, Stk3, Stk32c, Stk35, Stk36, Stk38, Stk4, Stk40, Stkld1, Stmn1, Stmn2, Stn1, Stom, Stoml2, Ston1, Ston2, Stpg2, Strada, Stradb, Strap, Strbp, Strip1, Strn3,
Strn4, Stt3a, Stx12, Stx16, Stx17, Stx18, Stx1a, Stx4a, Stx5a, Stxbp2, Stxbp3, Stxbp4, Styx, Styxl1, Sub1, Sucla2, Suclg1, Sufu, Sugct, Sugp1, Sugp2, Sugt1, Sult6b1, Sumf1, Sumf2,
Sumo1, Sumo2, Sumo3, Sun1, Supt16, Supt20, Supt3, Supt4a, Supt5, Supt6, Supt7l, Supv3l1, Surf1, Surf2, Surf4, Surf6, Susd2, Susd6, Suv39h2, Suz12, Swap70, Swi5, Swsap1, Swt1, Syap1,
Syce1, Sycp3, Syf2, Syn1, Syn3, Syncrip, Syngr4, Synj1, Synj2bp, Synm, Synrg, Sys1, Syt14, Syt2, Szrd1, Szt2, Tab2, Tacc3, Taco1, Tada3, Taf1, Taf10, Taf11, Taf12, Taf13,
Taf15, Taf1a, Taf1b, Taf1c, Taf1d, Taf3, Taf4, Taf4b, Taf5, Taf5l, Taf6, Taf6l, Taf7, Taf8, Taf9, Tagln2, Tamalin, Tamm41, Tango6, Tank, Taok1, Taok2, Tapbp, Tarbp1, Tarbp2,
Tardbp, Tars1, Tars2, Tas1r1, Tasor, Tasor2, Tasp1, Tatdn1, Tatdn3, Tax1bp1, Tax1bp3, Taz, Tbc1d10a, Tbc1d13, Tbc1d14, Tbc1d15, Tbc1d17, Tbc1d2, Tbc1d20, Tbc1d22a, Tbc1d23, Tbc1d31, Tbc1d7, Tbc1d8, Tbc1d9,
Tbca, Tbcc, Tbccd1, Tbce, Tbck, Tbk1, Tbl1xr1, Tbl2, Tbl3, Tbp, Tbpl1, Tbrg1, Tbrg4, Tbx3, Tc2n, Tcea1, Tceal8, Tceal9, Tceanc, Tcerg1, Tcf15, Tcf19, Tcf24, Tcf25, Tcf4,
Tchp, Tcim, Tcof1, Tcp1, Tcta, Tctn1, Tctn3, Tdh, Tdp2, Tdrd12, Tdrd3, Tec, Tecpr1, Tecpr2, Tecr, Tedc1, Tedc2, Tef, Tefm, Tent2, Tent4a, Tent4b, Tent5a, Tent5c, Tep1,
Tepsin, Terb1, Terf1, Terf2ip, Tert, Tesk2, Tesmin, Tex10, Tex14, Tex15, Tex19.1, Tex261, Tex30, Tex9, Tfam, Tfap2c, Tfb2m, Tfcp2, Tfcp2l1, Tfdp2, Tfe3, Tfg, Tfip11, Tfpi, Tfpt,
Tfrc, Tgds, Tgfbr1, Tgfbrap1, Tgif2, Tgs1, Thada, Thap1, Thap12, Thap2, Them4, Them6, Them7, Thg1l, Thnsl1, Thoc1, Thoc2, Thoc2l, Thoc3, Thoc6, Thop1, Thrap3, Thtpa, Thumpd1, Thumpd2,
Thumpd3, Thyn1, Tial1, Ticam1, Ticrr, Tigar, Tigd2, Tigd3, Tigd5, Timcc, Timm10, Timm10b, Timm13, Timm17a, Timm17b, Timm21, Timm22, Timm23, Timm29, Timm44, Timm8b, Timm9, Timmdc1, Timp3, Tinagl1,
Tinf2, Tiparp, Tipin, Tiprl, Tjap1, Tk2, Tkt, Tlcd1, Tlcd2, Tlcd3a, Tlcd5, Tle3, Tle4, Tlk2, Tln1, Tlnrd1, Tm2d1, Tm2d3, Tm6sf2, Tm9sf2, Tm9sf3, Tm9sf4, Tma7, Tmbim6, Tmco1,
Tmed1, Tmed10, Tmed4, Tmed5, Tmed7, Tmed9, Tmem101, Tmem106a, Tmem106c, Tmem107, Tmem11, Tmem116, Tmem123, Tmem126a, Tmem126b, Tmem127, Tmem129, Tmem131, Tmem131l, Tmem138, Tmem143, Tmem147, Tmem14c, Tmem161a, Tmem161b,
Tmem165, Tmem167, Tmem168, Tmem169, Tmem170, Tmem175, Tmem177, Tmem179b, Tmem18, Tmem183a, Tmem184c, Tmem185b, Tmem19, Tmem198, Tmem203, Tmem208, Tmem209, Tmem214, Tmem222, Tmem223, Tmem230, Tmem234, Tmem237, Tmem242, Tmem248,
Tmem256, Tmem258, Tmem260, Tmem263, Tmem35b, Tmem39a, Tmem39b, Tmem41a, Tmem41b, Tmem42, Tmem43, Tmem45a, Tmem60, Tmem64, Tmem68, Tmem70, Tmem79, Tmem80, Tmem87a, Tmem87b, Tmem88, Tmem8b, Tmem91, Tmem94, Tmem97,
Tmf1, Tmod3, Tmpo, Tmppe, Tmprss12, Tmsb10, Tmsb4x, Tmtc3, Tmtc4, Tmx1, Tmx4, Tnfaip1, Tnfaip8, Tnfrsf12a, Tnfrsf1b, Tnfrsf23, Tnfrsf9, Tnip1, Tnip2, Tnks, Tnks2, Tnpo1, Tnpo2, Tnpo3, Tnrc6b,
Tnrc6c, Tob1, Tob2, Toe1, Togaram1, Tollip, Tom1l1, Tomm20l, Tomm22, Tomm34, Tomm5, Tomm6, Tomm7, Tomm70a, Top1, Top1mt, Top2a, Top3a, Top3b, Topbp1, Topors, Tor1a, Tor1aip1, Tor1aip2, Tor1b,
Tox4, Tpcn1, Tpcn2, Tpd52l1, Tpd52l2, Tpgs2, Tpi1, Tpk1, Tpm1, Tpm2, Tpm3, Tpmt, Tpp1, Tpp2, Tpr, Tprn, Tpst2, Tpt1, Tpx2, Tra2a, Tra2b, Traf4, Traf6, Traf7, Trak2,
Tram1, Tram2, Trap1, Trap1a, Trappc1, Trappc11, Trappc12, Trappc13, Trappc14, Trappc2, Trappc2b, Trappc6b, Trappc8, Trdmt1, Trex1, Trib3, Trim11, Trim13, Trim17, Trim23, Trim24, Trim25, Trim26, Trim27, Trim28,
Trim32, Trim35, Trim37, Trim41, Trim52, Trim59, Trim6, Trim71, Trim72, Triobp, Trip10, Trip11, Trip13, Trip4, Trir, Trit1, Trmo, Trmt10a, Trmt10c, Trmt11, Trmt112, Trmt13, Trmt1l, Trmt2a, Trmt44,
Trmt5, Trmt6, Trmt61a, Trmu, Trnau1ap, Trnp1, Trnt1, Tro, Troap, Trp53, Trp53bp2, Trp53inp1, Trp53rkb, Trpm7, Trpm8, Trrap, Trub1, Tsacc, Tsc1, Tsc2, Tsc22d1, Tsc22d2, Tsen15, Tsen2, Tsen34,
Tsfm, Tsg101, Tsga10, Tsn, Tsnax, Tsnaxip1, Tspan13, Tspan14, Tspan4, Tspan5, Tspyl1, Tspyl2, Tspyl4, Tsr1, Tsr3, Tssc4, Tssk6, Tst, Tstd2, Ttc1, Ttc13, Ttc14, Ttc16, Ttc17, Ttc19,
Ttc21a, Ttc27, Ttc32, Ttc33, Ttc39d, Ttc4, Ttc41, Ttc7, Ttc9c, Ttf1, Ttf2, Tti1, Tti2, Ttk, Ttl, Ttll12, Ttll4, Ttll5, Ttpal, Ttyh2, Tuba1a, Tuba1b, Tuba3a, Tuba4a, Tubb2a,
Tubb2b, Tubb4b, Tubb5, Tubb6, Tubd1, Tube1, Tubg1, Tubgcp2, Tubgcp3, Tubgcp4, Tubgcp5, Tubgcp6, Tulp3, Tusc2, Tusc3, Tut1, Tut7, Tvp23a, Tvp23b, Twf1, Twnk, Txlna, Txn1, Txn2, Txndc11,
Txndc12, Txndc15, Txndc17, Txndc9, Txnip, Txnl1, Txnl4a, Txnrd1, Tyms, Tyw1, Tyw2, Tyw3, Tyw5, U2af1, U2af2, U2surp, Uap1, Uap1l1, Uba2, Uba3, Uba5, Uba52, Uba6, Ubac2, Ubald1,
Ubap1, Ubap2, Ubb, Ubc, Ube2a, Ube2c, Ube2d1, Ube2d3, Ube2e3, Ube2f, Ube2g1, Ube2g2, Ube2h, Ube2j2, Ube2k, Ube2l3, Ube2n, Ube2q2, Ube2s, Ube2t, Ube2v2, Ube2w, Ube2z, Ube3a, Ube3b,
Ube4a, Ubfd1, Ubiad1, Ubl4a, Ubl5, Ubl7, Ublcp1, Ubn1, Ubn2, Ubox5, Ubp1, Ubqln1, Ubqln2, Ubqln4, Ubr1, Ubr2, Ubr4, Ubr7, Ubtd1, Ubxn11, Ubxn2a, Ubxn2b, Ubxn4, Ubxn6, Ubxn8,
Uchl1, Uchl5, Uck1, Uck2, Ucp2, Ufd1, Ufl1, Ufsp1, Ufsp2, Ugdh, Uggt1, Uggt2, Uhmk1, Uhrf1, Uhrf2, Uimc1, Ulk1, Ulk2, Umad1, Umps, Unc13b, Unc13d, Unc45a, Unc50, Unc5b,
Unk, Upf1, Upf2, Upf3a, Upf3b, Upp1, Uqcc1, Uqcc2, Uqcc4, Uqcc5, Uqcc6, Uqcr10, Uqcrb, Uqcrc1, Uqcrc2, Uqcrfs1, Uqcrh, Uqcrq, Urb1, Urb2, Urgcp, Urm1, Uros, Usb1, Use1,
Usf1, Ush1c, Uso1, Usp1, Usp10, Usp11, Usp14, Usp16, Usp19, Usp21, Usp22, Usp28, Usp29, Usp3, Usp32, Usp33, Usp34, Usp36, Usp37, Usp38, Usp39, Usp4, Usp40, Usp42, Usp45,
Usp47, Usp48, Usp5, Usp53, Usp8, Uspl1, Utf1, Utp14a, Utp14b, Utp15, Utp18, Utp20, Utp23, Utp3, Utp4, Utp6, Uvssa, Uxs1, Uxt, Vac14, Vamp1, Vamp3, Vamp4, Vars1, Vars2,
Vasn, Vasp, Vav2, Vbp1, Vcf1, Vcl, Vcpip1, Vcpkmt, Vdac2, Vdac3, Vegfa, Vegfc, Vezf1, Vhl, Vipas39, Vkorc1, Vma12, Vma21, Vma22, Vmac, Vmp1, Vpreb1a, Vps11, Vps13a, Vps13b,
Vps18, Vps25, Vps26a, Vps26c, Vps28, Vps29, Vps33a, Vps35, Vps35l, Vps36, Vps37a, Vps37b, Vps37c, Vps39, Vps41, Vps45, Vps4b, Vps50, Vps51, Vps52, Vps53, Vps54, Vrk1, Vta1, Vti1a,
Vti1b, Vwa8, Wapl, Wars1, Wars2, Wasf1, Wasf2, Washc2, Washc3, Washc4, Washc5, Wasl, Wbp1, Wbp11, Wbp1l, Wbp2, Wbp4, Wdfy1, Wdhd1, Wdpcp, Wdr1, Wdr11, Wdr12, Wdr18, Wdr19,
Wdr24, Wdr25, Wdr26, Wdr3, Wdr33, Wdr35, Wdr37, Wdr4, Wdr43, Wdr44, Wdr45, Wdr45b, Wdr46, Wdr47, Wdr48, Wdr5, Wdr53, Wdr55, Wdr5b, Wdr6, Wdr62, Wdr7, Wdr70, Wdr73, Wdr74,
Wdr75, Wdr76, Wdr77, Wdr81, Wdr82, Wdr83, Wdr83os, Wdr89, Wdr90, Wdr91, Wdtc1, Wee1, Wfs1, Whamm, Whr1, Wipf2, Wipi2, Wnk1, Wrap53, Wsb1, Wsb2, Wtap, Wwc2, Wwox, Wwp1,
Wwp2, Wwtr1, Xab2, Xbp1, Xiap, Xkr6, Xpa, Xpc, Xpnpep1, Xpnpep3, Xpo1, Xpo4, Xpo5, Xpot, Xpr1, Xrcc1, Xrcc2, Xrcc3, Xrcc4, Xrcc5, Xrcc6, Xrn1, Xrra1, Yae1d1, Yars1,
Yars2, Ybey, Ybx1, Yeats2, Yeats4, Yes1, Yif1a, Yif1b, Yipf2, Yipf3, Yipf4, Yipf5, Yipf6, Yju2, Yju2b, Ykt6, Ylpm1, Yme1l1, Yod1, Ypel1, Ypel2, Ypel5, Yrdc, Ythdc1, Ythdf1,
Ythdf2, Ythdf3, Ywhae, Ywhag, Ywhaq, Yy1, Yy2, Zbed4, Zbed6, Zbtb11, Zbtb14, Zbtb17, Zbtb2, Zbtb21, Zbtb22, Zbtb24, Zbtb26, Zbtb3, Zbtb32, Zbtb34, Zbtb35, Zbtb37, Zbtb4, Zbtb40, Zbtb41,
Zbtb43, Zbtb44, Zbtb45, Zbtb48, Zbtb49, Zbtb6, Zbtb7b, Zbtb8os, Zbtb9, Zc3h10, Zc3h11a, Zc3h12a, Zc3h13, Zc3h15, Zc3h18, Zc3h4, Zc3h6, Zc3h7a, Zc3h8, Zc3hav1, Zc3hav1l, Zc3hc1, Zcchc10, Zcchc17, Zcchc4,
Zcchc7, Zcchc8, Zcchc9, Zcrb1, Zdhhc13, Zdhhc14, Zdhhc16, Zdhhc17, Zdhhc20, Zdhhc24, Zdhhc3, Zdhhc4, Zdhhc5, Zdhhc6, Zer1, Zfand2a, Zfand2b, Zfand3, Zfand4, Zfand5, Zfas1, Zfat, Zfc3h1, Zfp1006, Zfp105,
Zfp106, Zfp11, Zfp110, Zfp111, Zfp119a, Zfp141, Zfp143, Zfp146, Zfp148, Zfp157, Zfp160, Zfp169, Zfp184, Zfp185, Zfp189, Zfp202, Zfp207, Zfp217, Zfp219, Zfp229, Zfp24, Zfp26, Zfp260, Zfp263, Zfp266,
Zfp280b, Zfp280d, Zfp282, Zfp286, Zfp292, Zfp296, Zfp319, Zfp322a, Zfp326, Zfp329, Zfp346, Zfp35, Zfp36, Zfp365, Zfp367, Zfp369, Zfp36l1, Zfp36l2, Zfp382, Zfp384, Zfp39, Zfp397, Zfp407, Zfp408, Zfp410,
Zfp414, Zfp420, Zfp422, Zfp426, Zfp438, Zfp444, Zfp446, Zfp456, Zfp459, Zfp472, Zfp507, Zfp51, Zfp511, Zfp512, Zfp512b, Zfp513, Zfp518a, Zfp518b, Zfp553, Zfp558, Zfp560, Zfp566, Zfp568, Zfp57, Zfp574,
Zfp593, Zfp597, Zfp598, Zfp599, Zfp60, Zfp605, Zfp612, Zfp617, Zfp62, Zfp622, Zfp623, Zfp638, Zfp64, Zfp644, Zfp655, Zfp661, Zfp664, Zfp672, Zfp687, Zfp688, Zfp689, Zfp69, Zfp706, Zfp707, Zfp708,
Zfp710, Zfp715, Zfp719, Zfp74, Zfp747l1, Zfp750, Zfp760, Zfp763, Zfp770, Zfp777, Zfp788, Zfp800, Zfp809, Zfp81, Zfp819, Zfp82, Zfp821, Zfp825, Zfp830, Zfp84, Zfp846, Zfp850, Zfp865, Zfp866, Zfp867,
Zfp868, Zfp871, Zfp874b, Zfp882, Zfp9, Zfp91, Zfp93, Zfp935, Zfp936, Zfp938, Zfp94, Zfp940, Zfp941, Zfp950, Zfp958, Zfp959, Zfp960, Zfp961, Zfp963, Zfp975, Zfp976, Zfpl1, Zfr, Zfyve1, Zfyve16,
Zfyve21, Zfyve26, Zfyve27, Zgpat, Zgrf1, Zhx3, Zim1, Zkscan1, Zkscan17, Zkscan2, Zkscan3, Zkscan4, Zkscan5, Zkscan6, Zkscan8, Zmat1, Zmat2, Zmat4, Zmat5, Zmiz2, Zmpste24, Zmym1, Zmym6, Zmynd12, Zmynd19,
Zmynd8, Znfx1, Zng1, Znhit1, Znhit2, Znhit3, Znhit6, Znrd2, Znrf3, Zpbp, Zpr1, Zranb1, Zranb2, Zrsr2, Zrsr2-ps1, Zscan12, Zscan21, Zscan22, Zscan26, Zscan29, Zswim1, Zswim3, Zswim4, Zswim6, Zswim7,
Zswim8, Zswim9, Zup1, Zwilch, Zwint, Zyg11b, Zyx, Zzef1, Zzz3
